Phenotype: abnormal pain threshold
Species: Rattus norvegicus
Database: Rat Genome Database, Mammalian Phenotype annotations
Description: increased or decreased average level of perception of pain
Identifier: MP:0001970
Parent terms: is a abnormal touch/nociception
Child terms with annotated genes: abnormal chemically-elicited antinociception (1); hypoalgesia (8); allodynia (1); hyperalgesia (3)

Genes whose perturbation gives this phenotype (2):
- Dpp4 (dipeptidylpeptidase 4): PMID:14568317
- Scn9a (sodium voltage-gated channel alpha subunit 9): PMID:31550995

Further genes annotated to more specific terms (10):
- Grm2 (glutamate metabotropic receptor 2)
- C3 (complement C3)
- Mir500 (microRNA 500)
- Gla (galactosidase, alpha)
- Ngly1 (N-glycanase 1)
- Prkar1b (protein kinase cAMP-dependent type I regulatory subunit beta)
- Ano3 (anoctamin 3)
- Oprl1 (opioid related nociceptin receptor 1)
- Fcgr1a (Fc gamma receptor 1A)
- Bace1 (beta-secretase 1)
